Organism: Mus musculus
Source: MSigDB 2026.2.Mm, GO biological process

Members (837):
1600014C10Rik, Aacs, Abca12, Abca2, Abcb6, Abcb7, Abcb8, Abcc1, Abcc2, Abcc6, Abcc8, Abcg1, Abcg2, Acacb, Aco1, Acvr2b, Adcy10, Adcy5, Adcy8, Add1, Adnp, Adora1, Adra2a, Afg3l2, Ager,
Agt, Agtr2, Aim2, Alas2, Aldoa, Alms1, Ambra1, Ang2, Ank2, Ankrd9, Ano6, Anxa6, Anxa7, Ap3b1, Ap3b2, Apc, Apex1, Aplp2, Apoc3, Apoe, App, Aqp1, Aqp11, Aqp12, Aqp2,
Aqp4, Arf1, Arrb1, Asl, Asph, Atf2, Atf4, Atg7, Atox1, Atp12a, Atp13a1, Atp13a2, Atp13a3, Atp13a4, Atp13a5, Atp1a1, Atp1a2, Atp1a3, Atp1a4, Atp1b1, Atp1b2, Atp1b3, Atp2a1, Atp2a2, Atp2a3,
Atp2b1, Atp2b2, Atp2b3, Atp2b4, Atp2c1, Atp2c2, Atp4a, Atp4b, Atp5f1b, Atp6ap1, Atp6ap1l, Atp6ap2, Atp6v0a1, Atp6v0a2, Atp6v0a4, Atp6v0c, Atp6v0d1, Atp6v0d2, Atp6v0e2, Atp6v1a, Atp6v1b1, Atp6v1b2, Atp6v1c1, Atp6v1d, Atp6v1e1,
Atp6v1f, Atp6v1g1, Atp6v1g2, Atp6v1g3, Atp6v1h, Atp7a, Atp7b, Avp, Avpr1a, Avpr1b, B2m, Bad, Bag3, Baiap3, Bak1, Bax, Bcl2, Bdh2, Birc5, Bloc1s6, Bmp2, Bmp6, Bmpr1a, Bnip3, Bok,
Bola2, Brsk2, Bsnd, C1qtnf12, C1qtnf3, C2cd2l, Cacna1a, Cacna1b, Cacna1c, Cacna1d, Cacna1e, Cacna1f, Cacna2d1, Cacnb2, Cacnb4, Cacng4, Calb1, Calb2, Calca, Calcb, Camk2d, Camk2n1, Camp, Car2, Car7,
Cartpt, Casq2, Casr, Cav1, Cav2, Cav3, Ccdc115, Ccdc186, Ccdc22, Ccdc47, Ccdc51, Ccl2, Ccl3, Ccl5, Ccl8, Ccr1, Ccr1l1, Ccr2, Cd40, Cdh23, Cdh5, Cdk16, Cdk5, Cfl2, Cftr,
Cga, Chd6, Cherp, Chga, Chmp2b, Chp1, Chrna1, Chrna7, Ciao3, Cisd1, Ckb, Clcc1, Clcn3, Clcnkb, Clic4, Cln3, Cln5, Cln6, Clns1a, Clstn1, Cnga1, Cngb1, Cnnm4, Cnr1, Col1a1,
Commd1, Commd3, Cox11, Cox19, Cp, Cpe, Creg1, Crh, Crhr2, Csrp3, Ctrc, Cul5, Cx3cl1, Cyb561, Cyb561a3, Cyba, Cybrd1, Cyp7a1, Dctn1, Ddit3, Dgat2, Dhrs7c, Disc1, Dmd, Dmpk,
Dmtn, Dmxl2, Drd2, Drd3, Drd4, Dynll1, E2f4, Edn1, Edn2, Edn3, Ednra, Efhc1, Efna5, Egln1, Egln2, Elp6, Endog, Enpp1, Eny2, Epas1, Epha5, Erc1, Erc2, Erfe, Ern1,
Ero1a, Ero1b, F2, Fasl, Fate1, Fbxl5, Fbxo4, Fcor, Fgf23, Fggy, Fitm2, Fkbp1b, Fmr1, Foxa2, Foxa3, Foxk1, Foxk2, Foxo3, Frrs1, Fshb, Fshr, Ftdc1, Ftdc2, Fth1, Fthl17a,
Fthl17b, Fthl17c, Fthl17e, Fthl17f, Ftl1, Ftmt, Fto, Fundc2, Fxn, Fxyd1, Fzd9, Gaa, Gas6, Gata4, Gcg, Gck, Gckr, Gclc, Gclm, Gcm2, Gdf2, Ghrhr, Ghrl, Gimap6, Git1,
Glrx3, Gls, Glul, Gnas, Gnb3, Gper1, Gpld1, Gpr12, Gpr27, Gpr3, Gpr39, Gpr68, Gpr89, Gprc5b, Gprc6a, Gpx1, Grid2ip, Grik2, Grin1, Grin2a, Grin2b, Grina, Grk2, Grm2, Grn,
Gsr, Haao, Hamp, Hamp2, Hc, Hcfc1, Hcrtr1, Hcrtr2, Hephl1, Herpud1, Hexb, Hfe, Hif1a, Hif3a, Hjv, Hk1, Hk2, Hk3, Hkdc1, Hmgcr, Hmgn3, Hmox1, Hmox2, Hnf1a, Hps1,
Hpx, Hrc, Htr1b, Htr2a, Htr2b, Htr2c, Hvcn1, Icam1, Ide, Ifnb1, Ifng, Igf1, Igf1r, Il1a, Il2rg, Il6, Il7, Il7r, Immt, Inpp4b, Ins1, Ireb2, Irs2, Iscu, Itpr1,
Jagn1, Kat5, Kcnb1, Kcne3, Kcnh1, Kcnj11, Kcnj13, Kcnk16, Kcnma1, Kcnn4, Kcnq1, Kctd17, Kctd7, Kel, Kif5b, Klf15, Klf7, Krit1, Lacc1, Lamp1, Lamp2, Large1, Lcn2, Ldah, Lepr,
Letm1, Lin28a, Lox, Lrp1, Lrp5, Lrrc8a, Lrrc8d, Lrrc8e, Maip1, Map1a, Map4k4, Mapk1, Mapk3, Marcksl1, Mcoln1, Mcu, Mcub, Mcur1, Mecr, Mfn2, Micu1, Micu2, Micu3, Mink1, Minpp1,
Mir130a, Mir192, Mir200a, Mir27a, Mir320, Mir337, Mir369, Mir379, Mir410, Mir532, Mlxipl, Mon1a, Mpc2, Mrgpre, Mstn, Mt1, Mt2, Mt3, Mt4, Mtm1, Muc17, Mup1, Mup11, Mup2, Mup3,
Mup4, Mup5, Myc, Myh7b, Myh9, Myo5a, Myt1, Nadk, Nags, Ncf1, Ncoa4, Ncoa6, Ncs1, Ndfip1, Ndufaf2, Nell2, Neo1, Neurod1, Nfe2l1, Nfe2l2, Ngfr, Nherf1, Nmu, Nmur1, Nnt,
Nol3, Npm1, Nppa, Nppc, Nptn, Nptx1, Npy, Npy1r, Nqo1, Nr1d1, Nr1h4, Nr3c2, Nrxn1, Ntrk2, Nubp1, Nucb2, Nucks1, Nxnl1, Oca2, Ogt, Oprk1, Ormdl1, Ormdl2, Ormdl3, Osbp,
Osbpl2, Ostn, Oxct1, Oxsr1, P2rx1, P2rx2, P2rx7, P2ry1, P2ry2, P2ry4, Pacs2, Paox, Pax2, Pck1, Pck2, Pde1c, Pde3b, Pde4c, Pde8b, Pdx1, Pdzd8, Pfkm, Picalm, Pih1d1, Pik3ca,
Pik3cb, Pik3r1, Pik3r2, Pim3, Piwil4, Pkd2, Pkhd1, Pla2g6, Plg, Pln, Pml, Pnpla2, Ppard, Ppp3ca, Ppp3cb, Ppt1, Prdx1, Prdx2, Prdx3, Prdx4, Prdx5, Prdx6, Prdx6b, Prkaa1, Prkaa2,
Prkaca, Prkca, Prkcb, Prkce, Prkn, Prnd, Prnp, Psen1, Psen2, Pth, Pth1r, Ptk2, Ptpmt1, Ptprn, Ptprn2, Pygm, Rab11b, Rab11fip2, Rab11fip5, Rab20, Rab34, Rab38, Rab39, Rab7, Rac1,
Rack1, Raf1, Rap1gds1, Rbm4, Rfx6, Rgn, Rhag, Rhcg, Rhot1, Rhot2, Rimbp2, Rmdn3, Rnasek, Rnf135, Rogdi, Rptor, Rtn4, Ryr1, Ryr2, Ryr3, S100b, Scara5, Scnn1a, Scnn1b, Scnn1g,
Sco1, Sco2, Sct, Sctr, Selenok, Selenon, Selenos, Selenot, Sephs1, Serpinb1a, Serpinf1, Sgk1, Shank3, Sidt2, Sin3a, Sirt1, Slamf8, Slc10a7, Slc11a1, Slc11a2, Slc12a1, Slc12a2, Slc12a5, Slc12a6, Slc12a7,
Slc17a7, Slc1a1, Slc1a3, Slc24a1, Slc24a2, Slc24a3, Slc24a4, Slc24a5, Slc25a12, Slc25a23, Slc25a27, Slc26a3, Slc26a6, Slc29a1, Slc2a10, Slc2a2, Slc30a1, Slc30a10, Slc30a2, Slc30a5, Slc30a7, Slc30a8, Slc30a9, Slc31a1, Slc31a2,
Slc34a1, Slc34a2, Slc34a3, Slc35g1, Slc37a4, Slc38a3, Slc39a10, Slc39a12, Slc39a13, Slc39a14, Slc39a4, Slc39a5, Slc39a6, Slc39a7, Slc39a8, Slc39a9, Slc40a1, Slc41a1, Slc45a2, Slc4a1, Slc4a10, Slc4a11, Slc4a2, Slc4a3, Slc4a4,
Slc4a5, Slc4a7, Slc4a8, Slc4a9, Slc66a1, Slc6a12, Slc7a11, Slc8a1, Slc8a2, Slc8a3, Slc8b1, Slc9a1, Slc9a2, Slc9a3, Slc9a4, Slc9a5, Slc9a6, Slc9a7, Slc9a8, Slc9a9, Slc9b1, Slc9b2, Slc9c1, Slco2b1, Smad1,
Smad3, Smad4, Smad5, Smad9, Smarca4, Smarcb1, Smdt1, Snapin, Sod1, Sod2, Sox4, Spp1, Sppl2c, Srf, Sri, Star, Stc1, Stc2, Steap2, Steap3, Steap4, Stim1, Stim2, Stk39, Stoml2,
Stx4a, Stxbp3, Stxbp4, Sv2a, Sv2b, Sybu, Synpo, Sypl2, Syt13, Syt4, Taok1, Tbc1d1, Tbxas1, Tcam1, Tcf7l2, Tcirg1, Tesc, Tex101, Tfr2, Tfrc, Tgfb1, Tgm2, Tgs1, Thada, Tiam1,
Tm9sf4, Tmbim6, Tmc6, Tmc8, Tmco1, Tmem106b, Tmem163, Tmem165, Tmem175, Tmem178, Tmem199, Tmem203, Tmem44, Tmem64, Tmem87a, Tmem9, Tmem94, Tmprss3, Tmprss6, Tmtc4, Tnni3, Tns2, Tpcn2, Tpp2, Tra2b,
Trdn, Trem2, Trf, Trim32, Trim6, Trp53, Trpa1, Trpc1, Trpc2, Trpc3, Trpc4, Trpc5, Trpc6, Trpc7, Trpm4, Trpm5, Trpm7, Trpm8, Trpv4, Trpv5, Tsc22d4, Tspoap1, Ttc7, Ttpa, Tunar,
Txn1, Txn2, Txndc2, Txnrd1, Txnrd2, Txnrd3, Tyro3, Ube2c, Ube2k, Ube2s, Ube3a, Ucp2, Umod, Unc13b, Usf1, Usf2, Vapb, Vcam1, Vdr, Vma21, Vps54, Vsnl1, Wdtc1, Wfs1, Wnk1,
Wnk3, Wnk4, Wnt5a, Wnt7b, Xbp1, Xk, Xpr1, Ywhae, Zbed6, Zbtb20, Zng1, Znrf2

Gene set: GOBP_CELLULAR_HOMEOSTASIS
cellular homeostasis
Exact source: GO:0019725
